cleavage in ITS2 between 5.8S rRNA and LSU-rRNA of tricistronic rRNA transcript (SSU-rRNA, 5.8S rRNA, LSU-rRNA)
Danio rerio, ZFIN single-gene phenotypes, by affected structure or process

Endonucleolytic cleavage within ITS2 between the 5.8S rRNA and the LSU-rRNA of an rRNA molecule originally produced as a tricistronic rRNA transcript that contained the Small SubUnit (SSU) rRNA, the 5.8S rRNA, and the Large SubUnit (LSU) rRNA, in that order, from 5' to 3' along the primary transcript.

Identifier: GO:0000448
Synonyms: cleavage in ITS2 of tricistronic rRNA transcript to separate 5.8S and LSU rRNAs (SSU-rRNA, 5.8S rRNA, LSU-rRNA)
Parent terms: is a endonucleolytic cleavage of tricistronic rRNA transcript (SSU-rRNA, 5.8S rRNA, LSU-rRNA); part of maturation of LSU-rRNA from tricistronic rRNA transcript (SSU-rRNA, 5.8S rRNA, LSU-rRNA); part of maturation of 5.8S rRNA from tricistronic rRNA transcript (SSU-rRNA, 5.8S rRNA, LSU-rRNA)
Aspect: biological process

Genes whose perturbation gives this phenotype (2):
- gnl2 (G protein nucleolar 2): (disrupted) gnl2<bw41c/bw41c> ZDB-PUB-131218-11
- nol9 (nucleolar protein 9): (disrupted) nol9<sa1022/sa1022> ZDB-PUB-151202-3
